BCL6B (BCL6B transcription repressor)
Homo sapiens, ChEA3 tissue library, osteoblast

Content: genes co-expressed with the factor in samples of this tissue

Co-expressed genes (300):
TNNT1, CENPH, DHRS2, HAUS6, ESCO2, CCHCR1, SEMA6B, CENPI, HMGB2, ARHGAP11B, SPC24, ANP32E, ORC6, ARHGAP45, NDRG2, CENPK, KCNJ11, DPYSL5, GGA2, CENPU, MGME1, SPC25, ARHGAP11A, TUBA3C, PSIP1,
ERBB3, ARL6IP6, NDC80, RNF157, RAD51AP1, CHAF1A, POLR3G, PBK, TROAP, NASP, ARHGEF39, DEK, MRGBP, HIRIP3, SSX2B, FXYD2, NPM1, NAP1L1, CYP4F3, FREM2, ANTXRLP1, TMEM40, TPH1, KNSTRN, CEACAM1,
GAGE12E, HNRNPA3, MYH16, MARCHF3, AC243687.1, TMEM145, MTBP, KIAA1958, TLCD3B, GRAP2, LAMC3, VRK1, IFI44, EMC3-AS1, SLC25A10, UGT2B4, AURKA, TIPE1, ESRRB, CCL5, TSR1, MYH14, COX6B2, CENPL, NET1,
SKA2, NEK2, CCDC150, RPLP0, CCDC34, SCN5A, NSG1, CENPV, GNG4, UNC45B, FEN1, NUDCD2, SYTL2, FAAP24, MYEF2, VSIG1, HELLS, RPS6KA5, KCNJ6, C17orf75, HPRT1, KIF15, NUF2, CENPA, PCLAF,
MAD2L1, METTL26, KIF18A, SLC32A1, RND2, GNL1, LAS1L, PHF19, CEP43, DSCAML1, DHFR, AQP6, RAB11FIP4, LGALS9C, UBE2S, MAP3K15, BCAS4, IK, SLC28A1, CCDC25, HMGB1, FBL, DCAF8L1, NARF, HTR3E,
SLC9A3P2, MYL6B, CMSS1, TMEM14B, RP11-347C12.3, CREB3L3, TAF15, WDR43, FBXO48, PELP1, CACNG8, TYMS, ASRGL1, CLSPN, MACROD1, LCN10, SUMO2, SGO1, PSMC3IP, GPS2, LRRC74BNL, EFCAB11, CDK1, MIF, H2AZ2,
UBE2T, SLC29A4, PTTG1, RP11-465B22.3, WDR74, RBM17, PRRG4, ADGRV1, IGHG1, CYTH4, GXYLT1, RUMY1, UPF3B, EMC9, C1orf115, IFT25, NHLH2, TCEANC2, PABIR3, TEDC1, CD34, DNAJC7, CENPM, PAIP2B, MAP3K9,
GAMT, PTPRT, HNRNPH3, CDCA3, SAC3D1, PSMD9, RPLP1, SNRPD3, STAP2, H2AZ1, UBALD2, USP49, SLC16A10, H2BC26, SUV39H2, CCNB2, CLEC17A, CFAP251, RHNO1, CA11, ALDH1L1, CIAO2A, RPS2, CACNA1S, FAM153A,
TSR2, HLA-V, CA14, C19orf48P, RPL36A, RPUSD4, RASSF7, HRAS, FDXR, SNRPD1, TTK, SAP18, OR1X1P, MYOZ3, MYT1L, MRPL42, ARL6IP4, RNFT2, CRYBB2P1, GEMIN6, MAFF, HNRNPA1, MFAP1, CEP76, CHGB,
ZNF620, CKS1B, SNRPF, RAD51C, DGCR6L, DUT, BUB3, PPP1R16B, ANKRD18B, ZNF90, SIGLEC10, CENPQ, HMCN2, BTNL9, FAM74A4, KIF5C, CECR2, TAF3, BNIP3P37, MCM8, MYO1A, CDHR4, TCEAL2, ABCC8, SNF8,
ZNF695, PALM3, PLEKHN1, SPATA33, RHBG, HES6, COX5A, CEACAM22P, ASPHD1, DUX4L19, ZNF519, PPM1G, C10orf67, PM20D2, TONSL, SNRPC, PAIP2, RBM38, RANBP1, LCE1B, SLC5A5, C1orf210, ZNF326, NECTIN4-AS1, DEPDC1,
PRSS27, CIMIP5, CNGA2, IGKV4-1, RP11-167P22.5, RP11-234B24.5, RP11-98L5.4, SLC25A1P3, IGHVII-30-43, RP11-566K19.12, SLC9A4, DMC1, ANP32A, SLC34A1, SVOPL, DTYMK, RFC4, ELOC, ANAPC15, STRA13, CENPB, CTB-159G17.3, ROPN1B, CCDC13, TRIM72
